ZNF235 (zinc finger protein 235)
Homo sapiens, ChEA3, Enrichr query co-occurrence library

Content: the 300 genes that most often appear with the factor in gene lists submitted for enrichment analysis

Co-occurring genes (299):
EGR1, NCOA3, BHLHE40, HOOK2, FANCA, LRIG1, CHD6, SERPINB8, COLEC11, ZNF112, CELSR1, HECA, FZD9, CADPS2, PDPK1, PCDHB16, PIGU, POLR1G, PKN1, PRNP, CTDSP2, FOS, PXDN, DLEC1, VSIG2,
DPYSL2, PGF, DDR2, POLR1B, PTP4A3, ZFP30, EFNA2, HOOK1, HYAL1, SOAT2, ZNF227, THBS1, AURKB, ARID5B, PLPPR3, FGFR1, CXCL10, TXNIP, TINAGL1, DDIT4, CACNA1A, ITM2C, ITPR1, ARRDC4, SOCS2,
PCDHGA5, DST, FADS1, CDKN1A, ZFP14, SMIM29, DMTF1, ZFP28, FBF1, KLHL24, LGALS12, ARRDC3, CHEK2, ZNF260, NREP, ETV5, CHAC1, POPDC1, TNFAIP3, KLF12, HHAT, TET1, LIFR, ABCA1, ID3,
GTPBP4, ZBTB20, LGALSL, MELTF, ZNF292, FRY, CCNG2, HMOX1, ZNF226, ZNF234, STAT1, IFIH1, LPAR1, MEIS1, NEURL1, PCMTD2, GADD45B, ANK3, FEM1C, GDF15, ATF3, MAP4K5, ETV1, NR4A1, KCNH4,
OGT, IFIT2, LMO7, BAZ2B, ZBTB40, BCL2, MRPS12, ADAMTS1, FMO4, PRKCSH, SLC7A11, NFIB, RIGI, CCND1, BTG2, GBP3, SLC2A3, NAPSA, KLF9, ZNF224, SGK3, EPRS1, GC, BIRC3, GNPDA1,
PLK2, TRPS1, KALRN, BMF, PIK3R1, TSC22D1, BCL6, MRTFA, PIK3R3, SYNE1, SOCS3, ZFHX3, ZNF23, SESN1, ANKRD12, VEGFA, ZNF223, TEF, SENP7, PBX1, ZNF436, RORA, MAP2K6, GATD3, SLF2,
NRP1, DUSP4, LCOR, CHD9, KANK1, IFIT3, ANK2, MTUS1, CITED2, ENC1, PARP14, ID1, PDE4B, APOE, HOOK3, DUSP6, ZFP3, NFIL3, NR1D2, MTSS1, SATB1, ZNF45, RGS2, NOTCH1, TRAF3,
DHX8, EGR2, ABCB1, ZNF571, BCL7A, COL5A1, SAMD9L, PITRM1, ENPP2, DUSP12, ZNF233, NPPC, NR4A2, NAV2, TSC22D3, ID2, KHSRP, DOCK9, RFX3, ABLIM1, LOXL2, NFIA, NQO1, PIK3IP1, IKZF2,
KCNMB3, SLC46A3, ZMAT1, MLF2, PHLDA1, IRF1, HBP1, ZSCAN12, ZNF780B, CD44, RGS16, ZNF3, FGFR2, COL18A1, TIMP3, PDE4D, MCC, FHL2, ZFP37, FRAS1, AAK1, ANK1, LTBP1, KAT2B, SETBP1,
RPS6KA5, ARHGAP18, MAML3, PPM1K, CCN2, AFF3, CDKN2AIP, TNS1, BACH2, ZNF467, SSBP2, SOX4, EDN1, GADD45G, KBTBD7, RUNX1, CEBPD, NOTCH3, MAP3K8, PRKG1, MMP15, PMEPA1, DAPK1, CDK6, IFT81,
C1QTNF1, MYLIP, IFIT1, AHNAK, EPHA4, SPRY1, SLC6A9, PER3, ATM, REV3L, XAF1, MME, SLC40A1, ZMYND8, DPP4, JAG1, GADD45A, SORL1, EGLN3, KAT6B, ADD3, ZNF180, KDM5B, PFKFB3, RASGRP1,
TRIM2, IFI44, JUN, DDOST, MTF2, CCND2, EMP1, BCAT2, DYNC2H1, NT5E, GRB10, PLEC, TRIB1, MRTFB, SOS1, ZNF76, MXI1, ZNF780A, BCL3, FRMD4A, FAT4, NLRP6, MET, C1D
